Organism: Homo sapiens
Source: miEAA, miRPathDB GO Molecular function mature

microRNAs (1):
hsa-miR-21-5p

microRNA set: G protein-coupled photoreceptor activity
